CTCF_heart_mm9_1 (part 1 of 2)
Mus musculus (genes given as human orthologs), Harmonizome dataset ENCODE Transcription Factor Binding Site Profiles

Set type: transcription factor binding site profile
Association: gene-transcription factor binding site profile associations by binding of transcription factor near transcription start site of gene in cell line
Measurement: transcription factor DNA-binding by ChIP-seq

Genes (3758):
AAAS, AADAT, AAK1, AAMDC, AARS2, ABCA1, ABCA2, ABCA3, ABCB4, ABCB8, ABCC10, ABCC5, ABCC6, ABCC8, ABCD1, ABCD4, ABHD13, ABHD14A, ABHD14B, ABHD16A, ABHD18, ABHD8, ABI1, ABL1, ABLIM3,
ABR, ABRAXAS1, ABT1, ABTB1, ABTB2, ACAA2, ACACA, ACADVL, ACBD4, ACBD5, ACCS, ACCSL, ACE, ACHE, ACKR3, ACOT11, ACOT2, ACOT9, ACRBP, ACSS2, ACTB, ACTC1, ACTL10, ACTN2, ACTR1A,
ACTR1B, ACYP2, ADAM12, ADAM17, ADAM32, ADAM9, ADAMTS1, ADAMTS15, ADAMTS16, ADAMTS17, ADAMTSL2, ADAMTSL5, ADAP1, ADAR, ADCK5, ADCY5, ADGRB1, ADGRB2, ADGRF3, ADGRF5, ADH1A, ADHFE1, ADIPOR1, ADISSP, ADK,
ADM, ADNP, ADORA2A, ADORA2B, ADPGK, ADPRHL1, ADRA1B, ADRA1D, ADRA2A, ADRA2B, ADRM1, ADSL, ADSS1, AFAP1L2, AFG1L, AFG2B, AFMID, AFTPH, AGFG1, AGO1, AGO2, AHCTF1, AHCYL1, AHSA1, AIP,
AIPL1, AIRE, AJAP1, AJM1, AJUBA, AK3, AKAP14, AKAP8L, AKIRIN1, AKR1B1, AKT1, ALAD, ALCAM, ALDH16A1, ALDH18A1, ALDH1A2, ALDH5A1, ALDH7A1, ALDH8A1, ALDOA, ALG10B, ALG14, ALG5, ALKBH2, ALKBH4,
ALKBH7, ALOX12, ALOX12P2, ALOXE3, ALPK1, ALPL, ALS2, AMACR, AMDHD1, AMH, AMIGO3, AMN, AMOTL2, AMZ2, ANAPC7, ANGPT1, ANGPTL6, ANK2, ANK3, ANKH, ANKLE1, ANKRD13B, ANKRD13D, ANKRD17, ANKRD37,
ANKRD39, ANKRD40, ANKRD42, ANKRD44, ANKRD46, ANKRD52, ANKRD6, ANKS1A, ANP32B, ANTXR1, ANXA5, ANXA7, AOX1, AP1AR, AP1M1, AP3M1, AP3S1, AP4E1, AP5S1, APBA1, APBB2, APEH, APEX2, API5, APLF,
APLNR, APMAP, APOA1, APOB, APOBEC3B, APOE, APOL2, APOLD1, APOO, APP, APPL2, AQR, ARCN1, ARF4, ARF5, ARF6, ARFGAP1, ARHGAP17, ARHGAP19, ARHGAP20, ARHGAP26, ARHGAP29, ARHGAP39, ARHGAP42, ARHGAP9,
ARHGDIA, ARHGEF12, ARHGEF16, ARHGEF17, ARHGEF28, ARHGEF3, ARHGEF38, ARHGEF39, ARHGEF40, ARHGEF5, ARID2, ARIH1, ARK2N, ARL15, ARL2, ARL4A, ARL5B, ARL5C, ARL8B, ARMC10, ARMC5, ARMC7, ARMC9, ARMCX1, ARPC3,
ARPC5, ARRB2, ARRDC1, ARRDC2, ARRDC3, ARSB, ARTN, ARVCF, ASAP2, ASB16, ASB18, ASB4, ASB6, ASCL4, ASCL5, ASF1A, ASF1B, ASGR1, ASIC1, ASIC5, ASL, ASNSD1, ASPH, ASPNAT, ASS1,
ATAD1, ATAD2B, ATAD3A, ATCAY, ATF3, ATF5, ATF7IP, ATG12, ATG16L1, ATG16L2, ATL1, ATMIN, ATOH8, ATOSA, ATOSB, ATOX1, ATP11A, ATP11C, ATP1A1, ATP2A2, ATP2A3, ATP2B2, ATP2C2, ATP5F1D, ATP5ME,
ATP5MJ, ATP5PB, ATP6V0A1, ATP6V0D1, ATP6V0E2, ATP6V1A, ATP6V1D, ATP6V1E1, ATP6V1G2, ATP7A, ATP8B1, ATP8B2, ATP8B3, ATP9A, ATPSCKMT, ATRAID, ATXN1, ATXN1L, ATXN2L, ATXN3, ATXN7L1, AURKAIP1, AVL9, AVPR1A, AZI2,
AZIN1, B2M, B3GALNT1, B3GALT6, B3GAT2, B3GLCT, B3GNT3, B3GNT7, B3GNT8, B3GNT9, B4GALNT1, B4GALT6, B4GALT7, B9D1, B9D2, BACC1, BACE1, BACE2, BAHD1, BAK1, BAMBI, BANF1, BANP, BARX2, BASP1,
BATF, BAZ1B, BBC3, BBS1, BBS10, BCAP31, BCAS2, BCCIP, BCDIN3D, BCL11B, BCL2, BCL2L11, BCL2L13, BCL6B, BCL7A, BCL7C, BCL9L, BCLAF3, BECN1, BEND3, BEST2, BHLHE40, BICDL1, BICDL2, BID,
BIVM, BLOC1S4, BLTP2, BLVRB, BMP1, BMP4, BMPR2, BMS1, BNIP2, BOD1L1, BOK, BOLA2, BOLA3, BOLL, BORCS5, BPI, BPTF, BRD7, BRI3BP, BRK1, BRPF1, BRPF3, BRWD3, BSCL2, BSG,
BSND, BSPRY, BSX, BTBD16, BTBD17, BTBD18, BTBD6, BTC, BTF3, BTG1, BTG2, BTNL10P, BTNL9, BUD13, BYSL, C10orf105, C10orf90, C11orf52, C11orf58, C11orf86, C12orf42, C12orf56, C12orf57, C12orf60, C15orf40,
C16orf46, C16orf90, C17orf78, C19orf12, C1GALT1, C1orf115, C1orf35, C1orf50, C1orf52, C1QA, C1QBP, C1QC, C1QL3, C1QL4, C1QTNF9, C1R, C1RL, C1S, C22orf23, C2CD3, C2CD4B, C2orf42, C3orf80, C4orf33, C4orf36,
C5orf63, C6orf118, C6orf89, C8orf34, C8orf82, C9orf152, C9orf40, CA13, CA2, CAB39, CABIN1, CABP1, CABYR, CACHD1, CACNA1S, CACNB3, CACYBP, CADM1, CALCA, CALCB, CALCRL, CALHM5, CALR, CAMK1D, CAMK2D,
CAMTA2, CAND2, CAPN1, CAPN2, CAPN8, CAPZA1, CARD9, CARM1, CARMIL1, CARS1, CARS2, CASKIN2, CASP2, CATSPERZ, CAV1, CAVIN2, CBFA2T3, CBL, CBLC, CBR3, CBX1, CBX2, CBY1, CC2D2A, CCBE1,
CCDC102A, CCDC107, CCDC117, CCDC121, CCDC122, CCDC124, CCDC126, CCDC137, CCDC142, CCDC148, CCDC15, CCDC150, CCDC177, CCDC186, CCDC191, CCDC28A, CCDC38, CCDC42, CCDC59, CCDC6, CCDC71L, CCDC83, CCDC85A, CCDC88A, CCDC88B,
CCDC90B, CCDC97, CCIN, CCL1, CCN1, CCNA2, CCNC, CCNE2, CCNG2, CCNL1, CCNT1, CCNY, CCP110, CCR10, CCR4, CCT5, CCT6B, CCT7, CD151, CD164, CD200, CD2AP, CD300LD, CD47, CD55,
CD6, CD7, CD9, CD96, CD99L2, CDC123, CDC14A, CDC16, CDC25A, CDC26, CDC34, CDC40, CDC42BPG, CDC42EP2, CDC42EP4, CDC6, CDC73, CDH10, CDH12, CDH22, CDH23, CDH24, CDH6, CDIPT, CDK13,
CDK17, CDK18, CDK20, CDK2AP1, CDK2AP2, CDK5R1, CDK5RAP1, CDK6, CDK9, CDKL4, CDKL5, CDKN2B, CDS2, CDX1, CEACAM1, CEBPA, CEBPB, CEBPD, CELF1, CELF5, CELSR1, CEMIP, CEMIP2, CENATAC, CENPB,
CENPC, CENPI, CENPS, CEP120, CEP162, CEP164, CEP55, CEP70, CEP76, CEP85, CERCAM, CERK, CERS2, CFAP100, CFAP210, CFAP276, CFAP299, CFAP43, CFAP52, CFAP68, CFAP74, CFL2, CFLAR, CFTR, CGNL1,
CGREF1, CHADL, CHCT1, CHD1L, CHD7, CHD9, CHEK2, CHMP1A, CHMP7, CHP1, CHPF, CHRM1, CHRM3, CHRM5, CHRNA7, CHRNB4, CHST15, CHST2, CHST7, CHSY1, CIAO1, CIART, CIB2, CIDEB, CILK1,
CIMIP5, CIPC, CIROZ, CITED2, CIZ1, CLASP2, CLBA1, CLCC1, CLCN2, CLCN3, CLCN4, CLDN1, CLDN20, CLEC18A, CLEC2D, CLEC4G, CLIC5, CLN5, CLPB, CLPTM1, CLTC, CLU, CMTM3, CMTM6, CMTM8,
CMYA5, CNDP2, CNEP1R1, CNFN, CNIH1, CNKSR3, CNMD, CNN2, CNN3, CNNM2, CNNM3, CNPPD1, CNTFR, CNTNAP1, CNTNAP3, CNTNAP4, COA7, COASY, COBLL1, COG1, COG2, COG4, COIL, COL12A1, COL13A1,
COL14A1, COL1A2, COL23A1, COL26A1, COL27A1, COL5A1, COL6A2, COL9A2, COLEC11, COLEC12, COMMD1, COPG1, COPRS, COPS5, COPS7A, COPZ1, COQ10B, CORIN, CORO1C, CORO2A, CORO2B, COX11, COX14, COX15, COX17,
COX19, COX6A1, COXFA4L3, CPE, CPEB1, CPEB3, CPED1, CPLANE2, CPLX2, CPNE2, CPNE4, CPNE8, CPSF1, CPSF7, CPT1A, CPT2, CPZ, CR1L, CRACR2B, CRAMP1, CRB2, CRB3, CRBN, CREB3L1, CREBL2,
CREG2, CRH, CRIPTO, CRK, CRLS1, CROCC, CRTAP, CRY1, CRYAB, CRYBA2, CRYBB3, CRYBG1, CRYZ, CSDC2, CSF3, CSGALNACT1, CSHL1, CSK, CSMD3, CSNK1G1, CSNK2A2, CSNK2B, CSPP1, CSRP3, CST6,
CTBP1, CTBP2, CTC1, CTCF, CTDSP1, CTHRC1, CTSA, CTSC, CTSH, CTSO, CTXN1, CUEDC1, CUEDC2, CUL4A, CUL5, CUTC, CUX1, CWF19L2, CXCL1, CXCL12, CXCL2, CXCL3, CXCR1, CXCR4, CXXC1,
CYB561, CYB561A3, CYB561D1, CYB5R3, CYBA, CYC1, CYCS, CYP1A1, CYP1B1, CYP21A2, CYP27A1, CYP27B1, CYP46A1, CYREN, DAAM1, DACT1, DACT3, DAGLA, DALRD3, DAND5, DAP3, DAPK1, DAPK2, DAZAP2, DAZL,
DBNL, DCAF10, DCAF12L1, DCBLD1, DCDC2, DCTD, DCTN1, DCTPP1, DCXR, DDAH2, DDB1, DDB2, DDIAS, DDIT4, DDO, DDR1, DDT, DDX18, DDX19A, DDX20, DDX23, DDX39B, DDX41, DDX46, DDX55,
DECR1, DECR2, DEF6, DEF8, DEFB129, DENND10, DENND1B, DENND2B, DENND4B, DENND6B, DENR, DEPDC7, DEPP1, DEPTOR, DERA, DET1, DGCR6, DGKZ, DHFR, DHRS13, DHRS4, DHRS7B, DHX15, DHX16, DHX33,
DHX34, DHX57, DHX58, DHX9, DIAPH1, DIP2A, DIP2B, DIPK1A, DIPK2A, DIRAS2, DISC1, DISP2, DISP3, DKK2, DKK4, DLG3, DLGAP4, DLK2, DLL3, DLL4, DLX2, DLX3, DMTN, DNA2, DNAH1,
DNAH2, DNAH7, DNAI1, DNAJB14, DNAJB2, DNAJB5, DNAJB9, DNAJC11, DNAJC12, DNAJC18, DNAJC22, DNASE1L2, DNASE1L3, DNASE2, DNER, DNLZ, DNM1, DNM3, DNMBP, DNMT3A, DNMT3L, DNPEP, DOCK5, DOK4, DOP1A,
DOP1B, DOT1L, DPH3, DPH7, DPP8, DPY19L4, DPY30, DPYSL3, DPYSL5, DRC10, DRC12, DRC2, DRC3, DRC4, DRC8, DRD1, DSCR8, DSEL, DSTYK, DTD1, DTNBP1, DTWD2, DTX3L, DTYMK, DUOXA1,
DUS3L, DUSP1, DUSP12, DUSP13B, DUSP16, DUSP23, DUSP28, DUSP7, DUSP8, DUT, DVL1, DVL2, DYNC1LI2, DYNC2LI1, DYNLL1, DYNLT5, DYRK3, E2F5, EAPP, EARS2, EBPL, ECD, ECH1, ECHDC1, ECHDC2,
ECT2L, EDAR, EDARADD, EDN1, EDNRA, EDRF1, EEF1AKMT2, EEF1E1, EEF2, EEF2K, EEF2KMT, EEIG1, EEIG2, EFCAB14, EFCC1, EFNB1, EFNB2, EGLN3, EGR1, EGR2, EGR3, EHBP1L1, EHD1, EHD2, EHD3,
EHHADH, EID2B, EIF1AD, EIF2AK1, EIF2B4, EIF2B5, EIF2S1, EIF2S3, EIF3F, EIF3G, EIF5A, EIF5B, ELAPOR1, ELF2, ELF3, ELF4, ELFN1, ELMO1, ELMOD3, ELN, ELOB, ELOVL1, ELOVL2, ELOVL4, ELOVL7,
EMILIN2, EML2, EMP3, EMSY, ENC1, ENDOV, ENOPH1, ENTPD6, ENTPD7, EOGT, EOMES, EP300, EP400, EPB41L4A, EPB41L4B, EPDR1, EPHA1, EPHA4, EPHB1, EPHB3, EPHB6, EPN2, EPPIN, EPS15L1, EPS8,
ERAL1, ERAP1, ERBB3, ERC2, ERCC4, ERCC6L, ERFE, ERH, ERICH2, ERICH6B, ERLIN2, ERMAP, ERMP1, ERP27, ERRFI1, ESAM, ESCO1, ESPN, ESR1, ESR2, ESS2, ETS2, ETV1, ETV2, ETV5,
ETV6, EVA1A, EVA1C, EXD1, EXO5, EXOC8, EXOG, EXOSC6, EXOSC8, EXT2, EXTL3, EZH1, F3, FAAP100, FABP12, FABP3, FABP4, FADD, FADS1, FADS2, FADS3, FAF2, FAM131B, FAM133B, FAM149B1,
FAM151B, FAM156A, FAM161A, FAM167B, FAM168A, FAM171A1, FAM171A2, FAM199X, FAM20A, FAM219A, FAM220A, FAM222A, FAM227A, FAM228B, FAM234A, FAM241B, FAM3A, FAM3C, FAM43A, FAM50B, FAM53B, FAM78B, FAM89B, FAN1, FANCA,
FANCC, FANCE, FARP1, FASN, FAT4, FBL, FBLN7, FBXL13, FBXL15, FBXL18, FBXL22, FBXL6, FBXL7, FBXL9P, FBXO11, FBXO16, FBXO22, FBXO30, FBXO32, FBXO33, FBXO34, FBXO42, FBXO43, FBXO47, FBXO6,
FBXO7, FBXO9, FCHO2, FCHSD2, FDXACB1, FEM1A, FEN1, FERMT3, FERRY3, FES, FGD6, FGF13, FGF18, FGF19, FGF7, FGFBP3, FGFR2, FHDC1, FHIP2A, FHIP2B, FHOD3, FIG4, FIMP1, FITM2, FJX1,
FKBP10, FKBP2, FKBP7, FLACC1, FLAD1, FLII, FLNB, FLOT1, FLRT2, FLRT3, FLT3LG, FLVCR2, FLYWCH2, FMC1, FMNL3, FMO4, FNBP1, FNBP1L, FNDC3B, FNDC8, FNDC9, FNTA, FNTB, FOSB, FOSL2,
FOXA1, FOXA2, FOXA3, FOXD2, FOXJ1, FOXN2, FOXO6, FOXQ1, FOXRED2, FOXS1, FPGS, FRA10AC1, FRAT2, FREM2, FRG1, FRK, FRMD6, FRS3, FRY, FRYL, FSD1L, FSTL4, FUCA1, FUT7, FUZ,
FXR2, FXYD3, FYB2, FYTTD1, FZD5, FZD7, FZD8, G0S2, GAA, GAB1, GABARAP, GABARAPL1, GABPB2, GAD1, GADD45A, GADD45B, GADD45G, GADD45GIP1, GAL3ST2, GALNT1, GALNT10, GALNT14, GALNT4, GALP, GALT,
GAREM1, GAREM2, GARIN1A, GAS1, GAS2L1, GASK1B, GATA3, GATA6, GATAD1, GATB, GBE1, GBGT1, GBP2, GBP3, GBP7, GCC1, GCG, GCLC, GCLM, GCSAM, GDA, GDF2, GDF5, GDI1, GDNF,
GDPD1, GDPD2, GEMIN4, GEMIN8, GET1, GFI1B, GFM1, GGA1, GGCT, GHR, GIGYF1, GIMAP3P, GIMAP4, GIMAP5, GIMAP6, GIMAP8, GIN1, GIPC3, GJA4, GJC1, GJC2, GJD3, GLE1, GLI1, GLI2,
GLIPR1L1, GLIPR2, GLIS2, GLOD5, GLP2R, GLYCTK, GMEB2, GMFB, GMFG, GNA12, GNA14, GNAI3, GNAS, GNAT1, GNG10, GNG2, GNG3, GNG7, GNG8, GNL3L, GNPDA1, GNPTAB, GOLGA2, GOLGB1, GON7,
GOSR1, GOT1L1, GOT2, GP9, GPAA1, GPANK1, GPCPD1, GPR107, GPR108, GPR135, GPR150, GPR153, GPR156, GPR157, GPR160, GPRASP2, GPSM2, GPX4, GPX8, GRAMD2B, GRB14, GRHL1, GRIFIN, GRIK4, GRIN2A,
GRIN2C, GRIN3A, GRK2, GRK3, GRK4, GRK5, GRM8, GRN, GRPR, GSG1L, GSTA4, GSTM1, GSTM2, GSTO2, GSTP1, GTF2H2, GTF2I, GTF3C6, GTPBP4, GTSF1L, GUCA1B, GUCY1A2, GUCY2EP, GULP1, GYPA,
GYS1, GZF1, H1-6, H2AC11, H2AC13, H2AC20, H2AC21, H2AC25, H2AX, H2AZ1, H2BC11, H2BC13, H2BC21, H2BC26, H3-3A, H3-3B, H3C6, H4C11, H4C14, H4C3, H4C6, H6PD, HAL, HAPLN1, HAPLN2,
HAPLN3, HAPSTR1, HAS2, HAS3, HASPIN, HAUS4, HAUS7, HAUS8, HBEGF, HBP1, HBQ1, HCN1, HCRTR1, HDAC1, HDAC10, HDAC3, HDDC3, HDHD2, HDLBP, HEBP2, HECTD3, HEPACAM, HEPACAM2, HERC4, HERPUD1,
HES1, HES2, HEXIM1, HGF, HHIPL1, HIBADH, HIF1AN, HIF3A, HIP1, HIPK2, HIPK3, HJURP, HK1, HLA-DOA, HLA-DQA1, HLA-E, HM13, HMCN1, HMG20A, HMGCS2, HMGN5, HNRNPDL, HNRNPH1, HNRNPH3, HNRNPUL1,
HOGA1, HOMER3, HOXA10, HOXA3, HOXA5, HOXB5, HOXC10, HOXC5, HOXD10, HOXD12, HOXD9, HPS1, HROB, HS1BP3, HS3ST1, HS3ST2, HS3ST3B1, HSCB, HSD17B14, HSPB2, HSPB6, HSPB9, HTR1A, HTR2B, HTR3B,
HTR6, HTRA3, HYCC1, IAH1, ICAM2, ICAM4, ICAM5, ICOSLG, IDH1, IDH3G, IDNK, IDUA, IFFO1, IFIH1, IFIT3, IFITM2, IFITM3, IFNB1, IFNG, IFT122, IFT140, IFT20, IFT38, IFT46, IFT56,
IFT80, IFT88, IGBP1, IGF1R, IGFBP3, IGFBP5, IGFBP7, IGSF11, IGSF5, IGSF9, IKBKG, IL12B, IL18R1, IL20RA, IL27RA, IL36G, IL3RA, IL4I1, IL6, ILF2, ILF3, IMP3, ING5, INHBB, INHBE,
INKA1, INO80D, INPP1, INPP5A, INPP5E, INPP5K, INPPL1, INSIG2, INSR, INSRR, INSYN2B, INTS1, INTS10, INTS14, INTS15, INTS4, INTS6L, IPO9, IQGAP2, IQSEC1, IRAG1, IRAK1, IRAK3, IRF5, IRF7,
IRF8, IRF9, IRGQ, IRS1, IRS2, IRX1, IRX6, ISG20L2, ISOC2, IST1, ITGA1, ITGA10, ITGA2, ITGA3, ITGA4, ITGA6, ITGA7, ITGA8, ITGA9, ITGB1, ITGB3, ITGB6, ITIH1, ITM2C, ITPA,
ITPK1, ITPKB, ITPRIP, ITSN2, IVNS1ABP, IWS1, JADE2, JAG1, JAG2, JAGN1, JAK2, JMJD8, JRK, JUN, JUP, KANK1, KANSL1, KAT2B, KATNBL1, KAZALD1, KAZN, KBTBD13, KCNA7, KCNB1, KCND3,
KCNG1, KCNG2, KCNG3, KCNH1, KCNJ11, KCNJ2, KCNK13, KCNMA1, KCNQ1, KCNQ3, KCTD11, KCTD12, KCTD16, KCTD18, KCTD19, KCTD6, KDELR1, KDM1A, KDM1B, KDM3A, KDM3B, KDM7A, KEL, KHK, KIAA0040,
KIAA1191, KIDINS220, KIF17, KIF1B, KIF20B, KIF23, KIF26A, KIF26B, KIFAP3, KIFC1, KIFC2, KIRREL1, KIT, KITLG, KL, KLC2, KLF1, KLF16, KLF6, KLHDC9, KLHL11, KLHL22, KLHL24, KLHL28, KLHL38,
KLHL7, KLK10, KMT2B, KMT2E, KMT5A, KMT5B, KPNA3, KPNA4, KPNA6, KPTN, KRABD3, KRT8, KRTAP10-7, KRTAP12-2, KRTAP5-1, KRTCAP2, KXD1, KYAT3, LACC1, LACTB2, LACTBL1, LAMA1, LAMA3, LAMA4, LAMA5,
LAMC1, LAMC3, LAMTOR2, LANCL3, LAP3, LAPTM4B, LARGE1, LARP1B, LAS1L, LATS1, LATS2, LBH, LCORL, LDAH, LDB1, LDHA, LETM2, LETMD1, LGALS3BP, LGALS8, LGI1, LGI4, LGR6, LHFPL6, LHFPL7,
LIAT1, LIG4, LIMA1, LIMD1, LIMD2, LIMK1, LIMK2, LIMS2, LIN7C, LIPA, LIX1, LLGL1, LMBRD1, LMCD1, LMO1, LMOD2, LMOD3, LMTK2, LNX1, LOC100505478, LOC100505767, LONRF3, LOX, LPAR1, LPAR3,
LPAR6, LPCAT3, LPCAT4, LPXN, LRATD1, LRCH1, LRCOL1, LRFN2, LRIG1, LRIG2, LRMDA, LRP1, LRP10, LRP2BP, LRP4, LRP5, LRRC1, LRRC14B, LRRC15, LRRC24, LRRC36, LRRC3B, LRRC3C, LRRC41, LRRC45,
LRRC49, LRRC4C, LRRC59, LRRC66, LRRC71, LRRC73, LRRC75A, LRRC8A, LRRC8C, LRRK1, LRRN3, LRRTM3, LRWD1, LSG1, LSM11, LSM2, LSM4, LSMEM1, LTB, LTB4R, LTB4R2, LTBP1, LTBP2, LTC4S, LURAP1L,
LY6G5B, LY6G6E, LYL1, LYRM7, LYRM9, LYSMD1, LYZL4, LZIC, M1AP, M6PR, MACF1, MACIR, MACROD1, MACROH2A2, MAD1L1, MAD2L2, MADCAM1, MAFA, MAFB, MAFF, MAFK, MAGEE1, MAGEL2, MAGIX, MAGT1,
MALAT1, MAN2A1, MAN2A2, MAN2B1, MAN2C1, MANEA, MAP1LC3B, MAP2K1, MAP2K7, MAP3K15, MAP3K20, MAP3K3, MAP3K5, MAP3K8, MAP4, MAP4K2, MAP4K5, MAP7, MAPK14, MAPK1IP1L, MAPK3, MAPK9, MAPKAPK3, MAPKAPK5, MAPKBP1,
MAPT, MARCHF5, MARCHF9, MARCKS, MARCKSL1, MARF1, MARS1, MARVELD3, MAS1, MAST1, MAT2A, MATCAP1, MATCAP2, MATN2, MATR3, MAZ, MBD1, MBD4, MBTD1, MC1R, MC5R, MCAT, MCHR1, MCIDAS, MCM3AP,
MCM5, MCPH1, MDM2, MDP1, MEAF6, MECOM, MED11, MED12L, MED13, MED18, MED19, MED20, MED23, MEGF10, MEI4, MELTF, MEMO1, MEN1, MEPCE, MERTK, MESP1, MET, METTL13, METTL17, METTL21A,
METTL24, METTL25, METTL25B, METTL26, METTL27, METTL2A, METTL3, METTL5, MEX3B, MFHAS1, MFSD6L, MFSD8, MGARP, MGAT5, MGAT5B, MGLL, MGST3, MIA2, MICAL3, MIDN, MIEF2, MIEN1, MIF4GD, MIGA2, MINPP1,
MIPEP, MIPOL1, MIR103A1, MIR1199, MIR130A, MIR141, MIR143, MIR145, MIR148B, MIR17, MIR187, MIR18A, MIR191, MIR19A, MIR200C, MIR208A, MIR20A, MIR24-2, MIR27A, MIR2861, MIR3065, MIR338, MIR375, MIR3960, MIR425
